# articular cartilage development

Organism: Bos taurus
Source: Gene Ontology annotations
Aspect: biological process
Evidence codes: IBA biological aspect of ancestor

The process whose specific outcome is the progression of articular cartilage over time, from its formation to the mature structure.

Genes annotated directly (3):
- EPYC (epiphycan): involved in, IBA
- OGN (osteoglycin): involved in, IBA
- OPTC (opticin): involved in, IBA

Identifier: GO:0061975
Synonyms: articular cartilage of joint development
Parent terms: is a cartilage development
